# fall

Organism: Homo sapiens
Source: Harmonizome dataset GeneRIF Biological Term Annotations
Set type: biological term
Association: gene-biological term associations from literature-supported statements describing functions of genes
Measurement: association by literature curation

Genes (27):
- AGT (angiotensinogen)
- APP (amyloid beta precursor protein)
- CACNA2D2 (calcium voltage-gated channel auxiliary subunit alpha2delta 2)
- CAPN1 (calpain 1)
- CAPN3 (calpain 3)
- GHRL (ghrelin and obestatin prepropeptide)
- HAMP (hepcidin antimicrobial peptide)
- HBZ (hemoglobin subunit zeta)
- HCRT (hypocretin neuropeptide precursor)
- IGF1 (insulin like growth factor 1)
- IGFBP3 (insulin like growth factor binding protein 3)
- IL1B (interleukin 1 beta)
- IL5 (interleukin 5)
- LIPC (lipase C, hepatic type)
- LRRK2 (leucine rich repeat kinase 2)
- MMP14 (matrix metallopeptidase 14)
- NFKB1 (nuclear factor kappa B subunit 1)
- NFKBIA (NFKB inhibitor alpha)
- NOS3 (nitric oxide synthase 3)
- NR1D1 (nuclear receptor subfamily 1 group D member 1)
- NRG1 (neuregulin 1)
- NUP107 (nucleoporin 107)
- NUP133 (nucleoporin 133)
- PON1 (paraoxonase 1)
- PSEN1 (presenilin 1)
- PTH (parathyroid hormone)
- TNF (tumor necrosis factor)
